Esco2
Mus musculus, miEAA, NPInter mature

microRNAs (3):
- mmu-miR-338-3p
- mmu-miR-871-5p
- mmu-miR-335-3p
